Organism: Homo sapiens
Source: Harmonizome dataset CCLE Cell Line Gene Expression Profiles
Set type: cell line
Association: gene-cell line associations by differential expression of gene across cell lines
Measurement: gene expression by microarray

High expression (232):
KCNS1, LOC100130428, GPATCH2L, MEI1, TAF7L, ABHD10, MIR100HG, SLFN13, HLTF, PRC1, ZNF541, PCNP, TDRD10, TCAM1P, ZNF185, MT4, ANGEL1, GCK, TTLL5, ZNF37BP, BLID, SHE, C10orf55, STK35, SMC1B,
IL36R, RSPO4, C18orf54, PCDHGB5, LOC375196, RUFY2, KIF7, RMP64, RAD18, CSNK2A1, HMGA1, LAMC3, PCNX4, SOX7, ASB7, BBX, MTBP, TRIM59, ABCA17P, SMAD5, UNC45A, FAM201A, RASA2, TEX10, SMC5,
SYCP2, SMC4, LINC00472, TSPYL5, ANKS6, TRPC1, FAR1, EHD4, DHX35, RYK, IQGAP1, PCED1A, CEACAM8, LOC284023, SNRPB, NUDT16L2P, SETD5, ZFR2, SCN8A, PWAR5, ZNF148, RBM39, SSR3, VMA21, ERCC6L2,
CNTD1, L3MBTL1, SLC8A2, TSNARE1, CNTLN, STX16, HSP90AA1, PDPN, PRR18, ZNF354C, KPNA1, DTD1, LOC100506797, SLC16A8, TSEN2, PCDH15, FLJ35816, CD59, UBXN7, NEFH, ELK3, ATR, TMEM39A, G0S2, TTBK2,
GINS1, PIK3R4, ISY1, WRNIP1, NPTX2, TDRD9, POLG, E2F7, ASAP1, NFYA, CIP2A, CCDC158, SPDYA, TOMM70, SPHK1, TOMM34, FLJ21369, INSC, CTSZ, RGN, SREK1, WBP2NL, FANCB, SRPK1, ZNF343,
NAP1L4, ARAP3, DMBT1, SPATS2, DISP3, NCBP2, TOPORS, CELF1, ZNF662, ULK2, AHCY, FANCI, MORC2, XRN2, MOK, NLK, NCBP1, NANP, ELOVL5, DNMBP, CPNE3, SLC9A7, SEC11A, ALPK3, NKX6-1,
CD274, PRKCI, CKAP5, ARL2, RAF1, CAMK1, THSD4, MT1M, BDNF, LRCH3, GATD1, GLO1, CBL, DLG1, PAEP, WNK4, VIRMA, TXNRD3, ZBTB38, TMEM121, TMEM41B, FAM120A, MT1F, SIX4, POLR3F,
QSER1, ZNF451, TAF1, CRELD1, DMRT2, RNF32-DT, TAS2R13, FNIP1, POLQ, MAP3K9, FZD9, PTPRA, ARL13B, IRX4, PPM1A, KLHL35, POU1F1, KATNBL1, TLL2, PSMD2, SLC25A27, PRIM2, TH, YLPM1, ASAP1-IT1,
PRP4K, CRNKL1, FBXW11, PCDHA3, TGM2, G3BP1, SNRNP27, RFPL1S, M1AP, CRBN, ZSCAN26, LINS1, NEXMIF, PHF3, PPP1R3B, TAS2R39, POFUT1, MSANTD2, IPO11, RB1CC1, API5, DCBLD2, GBA2, FLJ38717, FANCA,
KBTBD12, CIT, STAU1, CFAP69, TAMM41, TTC23, MEIOC

Low expression (196):
POU4F3, CYP17A1, LOC100506358, UTF1, HCST, CCNK, C22orf46P, CALY, HECTD3, ABHD16B, HMCN2, RAB3A, DIRC3, BAIAP3, H2BC5, LRP2, MIEN1, HAPLN2, FOXR2, OR3A2, TPMT, ANKRD65, FCRL5, C20orf141, S100A9,
GABRR3, ADARB2, SETD3, SIGIRR, CACNA1S, ID2, ABI3, TMEM59L, PDYN, CCDC87, MATK, SIGLEC8, ARHGAP30, NCKAP1L, LINC00421, TULP1, ERN1, CRHBP, IFI27L1, LINC00189, MUC6, PDE6A, ATP6V0B, PRG2, SIT1,
PALMD, GAST, SLC15A3, CHRNA1, FLT4, LOC645321, LOC285095, GPBAR1, TAC4, CHD5, CXXC5, RAD21L1, SIGLEC7, NDUFB1, LSS, CAPN5, MSI2, FOXJ1, IGFLR1, XPNPEP2, FSTL3, THAP8, SIGLEC11, METTL23, FSTL5,
CIRBP-AS1, H3C8, KCNC4, SYT7, NRXN1, KCNJ4, CD180, LOC284950, KCNH6, FZD1, NUDT18, IGSF6, PDIA2, CCKBR, POP5, KIF25-AS1, CTAG2, NCF4, PGAM2, EBF2, SNX11, DNAJB8, PSD2, ANP32D, SNN,
GGT5, YBEY, LINC00113, MYOM3, NEURL3, LOC728485, DPT, SOX18, NFKBIB, APOL4, ZBTB37, YJU2, ZMIZ1, WDR25, EEPD1, RBP5, FKBP6, DNAJB13, NPR1, A1CF, VIPR1, ZNF653, MAN2B2, FTSJ3, ITIH4,
PER1, GZMM, SMPD3, ZBTB42, SLC14A2, IGFALS, RGR, SEMA4A, OASL, RAX, TUBA8, TFAP2D, LRRC74A, GOLGA5, LYSET, NLRP4, KCTD1, TCF15, TTYH2, LOC100506679, TMEM175, ROBO4, LINC00540, CFHR2, GON7,
CHADL, SFRP5, ZSWIM7, CCDC57, BTK, SLC25A30, LINC00310, CCDC40, COQ8B, CYGB, CYP4X1, SLC22A14, PADI4, PRODH, CCDC137, ANKS4B, NR6A1, SPATA1, STK11IP, GLI1, NKAIN4, PNPLA5, CCNB3, FRMD1, HIPK4,
KCNH3, SLIT3, NECTIN1, DNAI1, EPX, SLC6A19, PSMB10, CAMK2B, MFSD11, AXIN2, FOXN4, DNAJB2, RHCG, PERM1, VWA1, C1orf50, SERPINC1, CSMD3, RHOJ, DIO2, INHA

Gene list: CAL62
